microRNA set: GO0019395 fatty acid oxidation
Species: Rattus norvegicus
Database: miEAA, miRWalk GO mature

microRNAs (1):
- rno-miR-24-3p
